alkaline phosphatase activity
Schizosaccharomyces pombe, Gene Ontology annotations

Catalysis of the reaction: a phosphate monoester + H2O = an alcohol + phosphate, with an alkaline pH optimum.

Identifier: GO:0004035
Parent terms: is a phosphatase activity
Aspect: molecular function
Evidence codes: IBA biological aspect of ancestor; IDA direct assay; IEA electronic annotation

Genes annotated directly (2):
- pho2 (4-phosphoerythronate phosphatase/2-phosphoglycolate phophatase): enables, IDA PMID:31239353; IBA; IEA
- pho8 (alkaline phosphatase): enables, IDA PMID:31239353; IEA; IBA
